Organism: Homo sapiens
Source: Harmonizome dataset PID Pathways
Set type: pathway
Association: protein-pathway associations from curated pathways
Measurement: association by literature curation

Genes (21):
AJUBA, AKT1, AKT2, CASR, CDH1, CTNNA1, CTNNB1, CTNND1, EGFR, FMN1, FYN, JUP, PIK3CA, PIK3R1, PIP5K1A, PLCG1, RAC1, RHOA, SRC, VASP, ZYX

Gene set: E-cadherin signaling in keratinocytes
Link: http://public.ndexbio.org/#/network/a5f1af61-6191-11e5-8ac5-06603eb7f303
